Ki16425
Homo sapiens, Probes & Drugs

Targets (4):
- GPR87 (G protein-coupled receptor 87): antagonist
- LPAR1 (lysophosphatidic acid receptor 1): antagonist; biochemical pActivity 6.8; cellular pActivity 6.29
- LPAR2 (lysophosphatidic acid receptor 2): antagonist; biochemical pActivity 5.25; cellular pActivity 5.92
- LPAR3 (lysophosphatidic acid receptor 3): antagonist; biochemical pActivity 6.44; cellular pActivity 6.52
